Organism: Homo sapiens
Source: Harmonizome dataset DisGeNET Gene-Phenotype Associations
Set type: phenotype
Association: gene-phenotype associations curated from genetic association studies
Measurement: genetic association by data aggregation from genome-wide association and other genetic association studies

Genes (28):
- ACR (acrosin)
- LOC102723407 (immunoglobulin heavy variable 4-38-2-like)
- GCA (grancalcin)
- CCL4L1 (C-C motif chemokine ligand 4 like 1)
- CCL4 (C-C motif chemokine ligand 4)
- CXCL10 (C-X-C motif chemokine ligand 10)
- LOC102724971 (putative V-set and immunoglobulin domain-containing-like protein IGHV4OR15-8)
- SST (somatostatin)
- HLA-DRB4 (major histocompatibility complex, class II, DR beta 4)
- CSF2 (colony stimulating factor 2)
- IL1RN (interleukin 1 receptor antagonist)
- ZAP70 (zeta chain of T cell receptor associated protein kinase 70)
- IL2 (interleukin 2)
- CALR (calreticulin)
- BORA (BORA aurora kinase A activator)
- JAK2 (Janus kinase 2)
- B2M (beta-2-microglobulin)
- CCL4L2 (C-C motif chemokine ligand 4 like 2)
- HGF (hepatocyte growth factor)
- IFNG (interferon gamma)
- CXCL8 (C-X-C motif chemokine ligand 8)
- LAMC2 (laminin subunit gamma 2)
- FXYD5 (FXYD domain containing ion transport regulator 5)
- MPL (MPL proto-oncogene, thrombopoietin receptor)
- SOAT1 (sterol O-acyltransferase 1)
- JAK1 (Janus kinase 1)
- IL6 (interleukin 6)
- TNF (tumor necrosis factor)

Set: Constitutional Symptom
Link: https://www.disgenet.org/browser/0/1/0/C0009812
